Organism: Gallus gallus
Source: Gene Ontology annotations
Aspect: biological process
Evidence codes: IEA electronic annotation

Genes annotated directly (1):
- TRAF2 (TNF receptor associated factor 2): involved in, IEA

Further genes annotated to more specific terms (55):
- APOA1 (apolipoprotein AI)
- ARID5A (AT rich interactive domain 5A (MRF1-like))
- B2M (beta-2-microglobulin)
- BCL6 (BCL6 transcription repressor)
- C1orf106 (C1orf106 homolog)
- CALHM6 (calcium homeostasis modulator family member 6)
- CD226 (CD226 molecule)
- CD74 (CD74 molecule)
- CD81 (CD81 molecule)
- CLCF1 (cardiotrophin-like cytokine factor 1)
- CLNK (cytokine dependent hematopoietic cell linker)
- DDX1 (DEAD-box helicase 1)
- DENND1B (DENN domain containing 1B)
- DHX36 (DEAH-box helicase 36)
- EPHB2 (EPH receptor B2)
- GALNT2 (polypeptide N-acetylgalactosaminyltransferase 2)
- GPI (glucose-6-phosphate isomerase)
- HMCES (5-hydroxymethylcytosine binding, ES cell specific)
- IL10 (interleukin 10)
- IL18R1 (interleukin 18 receptor 1)
- IL1RL2 (interleukin 1 receptor like 2)
- IRF5 (interferon regulatory factor 5)
- KIT (KIT proto-oncogene, receptor tyrosine kinase)
- LAPTM5 (lysosomal protein transmembrane 5)
- MIF (macrophage migration inhibitory factor)
- MSH2 (mutS homolog 2)
- MZB1 (marginal zone B and B1 cell specific protein)
- NR4A3 (nuclear receptor subfamily 4 group A member 3)
- PARP3 (poly(ADP-ribose) polymerase family member 3)
- PAXIP1 (PAX interacting protein 1)
- PCASP1 (paracaspase 1)
- PHB2 (prohibitin 2)
- PKP3 (plakophilin 3)
- PMS2 (PMS1 homolog 2, mismatch repair system component)
- PRKCZ (protein kinase C zeta)
- PTPN22 (protein tyrosine phosphatase non-receptor type 22)
- PTPRC (protein tyrosine phosphatase, receptor type C)
- RIF1 (replication timing regulatory factor 1)
- RSAD2 (radical S-adenosyl methionine domain containing 2)
- SASH3 (SAM and SH3 domain containing 3)
- SEMA7A (semaphorin 7A)
- SHLD2 (shieldin complex subunit 2)
- SHLD3 (shieldin complex subunit 3)
- SIRT1 (sirtuin 1)
- SLC15A4 (solute carrier family 15 member 4)
- SUPT6H (SPT6 homolog, histone chaperone)
- TBX21 (T-box transcription factor 21)
- TFRC (transferrin receptor)
- TGFB2 (transforming growth factor beta 2)
- TGFB3 (transforming growth factor beta 3)
- TGFBR2 (transforming growth factor beta receptor 2)
- TNFRSF1B (TNF receptor superfamily member 1B)
- TP53BP1 (tumor protein p53 binding protein 1)
- TRAF6 (TNF receptor associated factor 6)
- TRIL (TLR4 interactor with leucine rich repeats)

GO term: regulation of production of molecular mediator of immune response
Any process that modulates the frequency, rate, or extent of the production of molecular mediator of immune response.
Identifier: GO:0002700
Parent terms: is a regulation of immune effector process; is a regulation of gene expression
Regulates: regulates production of molecular mediator of immune response
Child terms with annotated genes: regulation of immunoglobulin production (21); negative regulation of production of molecular mediator of immune response (8); positive regulation of production of molecular mediator of immune response (43); regulation of cytokine production involved in immune response (35); regulation of granzyme B production (1)
